# PD005151

Organism: Homo sapiens
Source: Probes & Drugs

Targets (6):
- CA2 (carbonic anhydrase 2): inhibitor; biochemical pActivity 7.8
- CA1 (carbonic anhydrase 1): inhibitor; biochemical pActivity 6.56
- CA5A (carbonic anhydrase 5A): biochemical pActivity 7.1
- CA12 (carbonic anhydrase 12): biochemical pActivity 8.19
- CA9 (carbonic anhydrase 9): inhibitor; biochemical pActivity 8.04
- CA5B (carbonic anhydrase 5B): biochemical pActivity 6.94
